Organism: Gallus gallus
Source: Gene Ontology annotations
Aspect: molecular function
Further genes annotated only to more specific terms: 1593
Evidence codes: IBA biological aspect of ancestor; IEA electronic annotation

Genes annotated directly (1):
- FCN2 (ficolin 2): enables, IBA

Genes annotated directly: enables, IEA (4):
- GFPT1 (glutamine--fructose-6-phosphate transaminase 1)
- GFPT2 (glutamine-fructose-6-phosphate transaminase 2)
- GPI (glucose-6-phosphate isomerase)
- TREM2 (triggering receptor expressed on myeloid cells 2)

GO term: carbohydrate derivative binding
Binding to a carbohydrate derivative.
Identifier: GO:0097367
Parent terms: is a binding
Child terms with annotated genes: lipopolysaccharide binding (21); nucleoside binding (6); glycosaminoglycan binding (87); chitin binding (5); ribonucleotide binding (1452); purine deoxyribonucleotide binding (1); sialic acid binding (4); lysophosphatidic acid binding (6); proteoglycan binding (16); glycolipid binding (12); fructose-6-phosphate binding (3); ADP-D-ribose binding (3); poly-ADP-D-ribose binding (3)
